Organism: Homo sapiens
Source: ChEA3 tissue library, innate immunity
Content: genes co-expressed with the factor in samples of this tissue

Co-expressed genes (300):
RPS10, PHB1, MRPL12, ITPA, RPS12, MRPS15, SNRPB, EIF3K, PPIA, RPL35, RPL24, NPM3, PSMB4, MRPL51, NDUFS3, UQCRH, MRPL11, NAA10, NDUFAB1, MRPL24, TIMM13, RPS7, RPL12, SNRPC, SNRPD2,
ATP5MC1, TOMM22, RPS16, UBA52, PARK7, NUTF2, APRT, MICOS13, POP7, LSM7, CHCHD2, RPL29, RPL7A, MDH2, FBL, MRPL20, PSMC5, FAU, MRPL21, TIMM10, RRP7A, SF3B5, ATP5MC2, EIF3I, NDUFB2,
RPL13, RPL18, NDUFB7, RPS26, COX5A, MRPS12, MCTS1, PDCD5, SNRNP25, POLR2J, NDUFC2, CENPW, MRPL38, BTF3, MRPS21, RPL10A, COX7C, TOMM5, ISOC2, NR2C2AP, NDUFA11, MRPL4, CDK4, MRPS7, AURKAIP1,
ATP5PO, UQCRQ, NDUFS5, RPL8, TIMM23, TUFM, MRPL47, C11orf98, EMG1, DDT, RPS24, RPL19, PPIH, MRPS2, DNPH1, NME1, NDUFB11, COX6B1, DUS1L, SSNA1, RPL9P8, SNRPE, RPL38, PSMG1, NDUFA8,
QTRT1, RPL36, PSMB7, PSMA7, UQCRFS1, VAMP8, NEDD8, CTU2, SEM1, C19orf53, MRPL53, NIT2, STOML2, RPS19, COX8A, UBL5, C19orf48P, COX14, POLR2E, MRPL14, DDX56, RPL26L1, MRTO4, EEF1B2, NDUFA2,
RPLP2, NUDT1, TOMM6, CENPO, MTFP1, CISD3, RPSA, RPLP0, YIF1A, COX4I1, NDUFB10, ARL6IP4, EIF3G, PSMB3, NDUFV1, SLC25A39, MRPS34, COX6C, TMA7, COX6A1, NDUFA6, ATP5MG, CNPY2, RPS5, GFUS,
BABAM1, FH, SLIRP, TMEM141, PRADC1, RTRAF, KRTCAP2, ZNF593, PFDN6, HINT1, MRPL27, MRPL54, ATP5MF, ALYREF, COX7B, SLC25A3, TIMM9, ATP5ME, CHCHD1, ROMO1, CSNK2B, RPL14, NDUFA13, RPL27, RPL30,
NOB1, PSMG3, ATP5F1D, RBIS, TMEM147, RPL32, UFC1, RPS13, NXT1, ATP5MJ, COA4, FUOM, EXOSC4, JTB, MRPL13, RPL13A, MYDGF, RPL17, DDX28, POLR2I, UQCC2, TIMM8B, MRPS11, UBE2L3, TMEM208,
TOMM7, RPS6, RPS27A, WDR46, NHP2, PSMB1, NDUFS8, MRPL16, TRAPPC2L, EEF1D, TXN2, ATP5PF, RPL18A, ATP5MC3, RPL21, MICOS10, NAA38, RPS6KB2, RPS15, URM1, SNF8, RPS20, RPS15A, RPL39, RP11-423H2.1,
CENPP, LSM3, COXFA4, GSTP1, CYC1, ELOB, MRPL15, RAD51, IMP4, SLX9, POLR3H, GPS1, MRM3, MTLN, SCNM1, TARBP2, RPL31, LAGE3, RPL23, MRPL2, SERF2, TMEM256, EIF6, PSMB6, ARL2,
ADSL, RPS3, PUS1, ALKBH7, NSDHL, POLR1H, MRPL28, EDF1, DAP3, UMPS, RUVBL2, HIGD2A, RPS18, BOP1, VPS25, UQCR11, CIAO2B, PA2G4, RPL35A, MGMT, ATAD3A, NT5C, PGLS, PTRH1, AP2S1,
SELENOH, MPDU1, PUSL1, ATP5PD, LAMTOR2, CUTA, CHCHD4, MCRS1, SSBP1, MRPS28, TMED3, COMTD1, RPS11, CCNQ, RPL36AL, COX7A2, NELFE, BLOC1S1, EIF4EBP1, NOP56, PMPCA, DDX54, SLX1A, UQCC3, POLD2

Transcription factor: NME2 (NME/NM23 nucleoside diphosphate kinase 2)
